# GGC codon-amino acid adaptor activity

Organism: Candida dubliniensis CD36
Source: Gene Ontology annotations
Aspect: molecular function
Evidence codes: ISM sequence model

A triplet codon-amino acid adaptor activity that recognizes a GGC codon.

Genes annotated directly (6):
- tG(GCC)1: enables, ISM PMID:9023104
- tG(GCC)3: enables, ISM PMID:9023104
- tG(GCC)5: enables, ISM PMID:9023104
- tG(GCC)2: enables, ISM PMID:9023104
- tG(GCC)6: enables, ISM PMID:9023104
- tG(GCC)4: enables, ISM PMID:9023104

Identifier: GO:0033462
Parent terms: is a triplet codon-amino acid adaptor activity
